Organism: Homo sapiens
Source: Enrichr library lncHUB lncRNA Co-Expression
Set type: genes whose expression correlates most with the named gene across public RNA-seq samples
Resource: https://amp.pharm.mssm.edu/lnchub/

Genes (100):
- TSPAN5 (tetraspanin 5)
- REDIC1 (regulator of DNA class I crossover intermediates 1)
- SELENOI (selenoprotein I)
- SAMD12 (sterile alpha motif domain containing 12)
- NFAT5 (nuclear factor of activated T cells 5)
- YAF2 (YY1 associated factor 2)
- SCAMP1 (secretory carrier membrane protein 1)
- SLC5A3 (solute carrier family 5 member 3)
- ZDHHC23 (zDHHC palmitoyltransferase 23)
- SRXN1 (sulfiredoxin 1)
- CCDC190 (coiled-coil domain containing 190)
- TRIM2 (tripartite motif containing 2)
- GCLC (glutamate-cysteine ligase catalytic subunit)
- SNX13 (sorting nexin 13)
- EXPH5 (exophilin 5)
- ABCA5 (ATP binding cassette subfamily A member 5)
- ZNF728 (zinc finger protein 728)
- ACAP2 (ArfGAP with coiled-coil, ankyrin repeat and PH domains 2)
- STPG2 (sperm tail PG-rich repeat containing 2)
- ZNF208 (zinc finger protein 208)
- ABCC5 (ATP binding cassette subfamily C member 5)
- STXBP5L (syntaxin binding protein 5L)
- PICALM (phosphatidylinositol binding clathrin assembly protein)
- TRMT9B (tRNA methyltransferase 9B (putative))
- MAB21L3 (mab-21 like 3)
- DHX36 (DEAH-box helicase 36)
- OR1B1 (olfactory receptor family 1 subfamily B member 1)
- TMEM116 (transmembrane protein 116)
- MOB1B (MOB kinase activator 1B)
- RNF152 (ring finger protein 152)
- SLC25A36 (solute carrier family 25 member 36)
- OXCT1 (3-oxoacid CoA-transferase 1)
- KIAA1328 (KIAA1328)
- PDE4D (phosphodiesterase 4D)
- ABCC1 (ATP binding cassette subfamily C member 1 (ABCC1 blood group))
- CCDC144A (coiled-coil domain containing 144A)
- MINDY2 (MINDY lysine 48 deubiquitinase 2)
- PLCZ1 (phospholipase C zeta 1)
- TP63 (tumor protein p63)
- ABCA13 (ATP binding cassette subfamily A member 13)
- GCLM (glutamate-cysteine ligase modifier subunit)
- ME1 (malic enzyme 1)
- ZNF99 (zinc finger protein 99)
- ELOA3BP (elongin A3 family member B, pseudogene)
- TRIM16L (tripartite motif containing 16 like (pseudogene))
- LIN7A (lin-7 cell polarity scaffold A)
- SLC16A7 (solute carrier family 16 member 7)
- MAN2A1 (mannosidase alpha class 2A member 1)
- GPRIN3 (GPRIN family member 3)
- PPARGC1A (PPARG coactivator 1 alpha)
- PPM1L (protein phosphatase, Mg2+/Mn2+ dependent 1L)
- KLHL24 (kelch like family member 24)
- ZNF431 (zinc finger protein 431)
- LRRC9 (leucine rich repeat containing 9)
- MSH4 (mutS homolog 4)
- HS6ST3 (heparan sulfate 6-O-sulfotransferase 3)
- CNTNAP5 (contactin associated protein family member 5)
- CDH7 (cadherin 7)
- NSUN3 (NOP2/Sun RNA methyltransferase 3)
- SPMIP2 (sperm microtubule inner protein 2)
- SIM1 (SIM bHLH transcription factor 1)
- THSD7A (thrombospondin type 1 domain containing 7A)
- SENP5 (SUMO specific peptidase 5)
- ATP10D (ATPase phospholipid transporting 10D (putative))
- ATP6V1A (ATPase H+ transporting V1 subunit A)
- PCYT1A (phosphate cytidylyltransferase 1A, choline)
- PFN2 (profilin 2)
- SMIM34 (small integral membrane protein 34)
- LOC107983987 (small integral membrane protein 34B)
- PGD (phosphogluconate dehydrogenase)
- ADAM23 (ADAM metallopeptidase domain 23)
- KIF21A (kinesin family member 21A)
- OR1L8 (olfactory receptor family 1 subfamily L member 8)
- DGKI (diacylglycerol kinase iota)
- TAS2R13 (taste 2 receptor member 13)
- ALDH3A1 (aldehyde dehydrogenase 3 family member A1)
- LIN7C (lin-7 cell polarity scaffold C)
- SYT10 (synaptotagmin 10)
- ERP27 (endoplasmic reticulum protein 27)
- ELOA2 (elongin A2)
- AP5M1 (adaptor related protein complex 5 subunit mu 1)
- PIK3C2G (phosphatidylinositol-4-phosphate 3-kinase catalytic subunit type 2 gamma)
- ACSS3 (acyl-CoA synthetase short chain family member 3)
- UNC13C (unc-13 homolog C)
- ZNF91 (zinc finger protein 91)
- EIF5A2 (eukaryotic translation initiation factor 5A2)
- ZYG11B (zyg-11 family member B, cell cycle regulator)
- CLNK (cytokine dependent hematopoietic cell linker)
- TMEM33 (transmembrane protein 33)
- NFE2L2 (NFE2 like bZIP transcription factor 2)
- CR1L (complement C3b/C4b receptor 1 like)
- CYP4F11 (cytochrome P450 family 4 subfamily F member 11)
- FAM24A (family with sequence similarity 24 member A)
- ATP6V0D2 (ATPase H+ transporting V0 subunit d2)
- CUL5 (cullin 5)
- ELOA3DP (elongin A3 family member D, pseudogene)
- DLG1 (discs large MAGUK scaffold protein 1)
- ADH7 (alcohol dehydrogenase 7 (class IV), mu or sigma polypeptide)
- UBE2Q2P16 (UBE2Q2 pseudogene 16)
- INPP4B (inositol polyphosphate-4-phosphatase type II B)

Gene list: LINC02006
